# chemical compound accumulation: increased (SAICAR)

Organism: Saccharomyces cerevisiae S288C
Source: Saccharomyces Genome Database phenotype annotations

Genes whose perturbation gives this phenotype (1):
- ADE13 (adenylosuccinase ADE13): null, classical genetics PMID:5807803

Parent terms: is a chemical compound accumulation: increased
